Organism: Rattus norvegicus
Source: miEAA, GO Annotations indirect mature

microRNAs (1):
- rno-miR-193b-3p

microRNA set: positive regulation of mast cell proliferation (GO:0070668)
